# ZBED5 (zinc finger BED-type containing 5)

Organism: Homo sapiens
Source: ChEA3 tissue library, innate immunity
Content: genes co-expressed with the factor in samples of this tissue

Co-expressed genes (300):
LRRC37BP1, DDX17, PNISR, TRAPPC6B, ZFP14, TIAL1, ZNF605, SLC25A36, PCMTD2, TTC14, ZNF292, ANKRD12, UPF3A, ZC3H14, ZBTB44, KAT6B, ZNF470, PURA, ZRANB2, MINDY2, ZNF445, ZMYM2, C12orf76, MRTFB, FRA10AC1,
UBA5, ZNF12, LUC7L3, DPY19L3, KIAA1143, ZBTB37, ATRX, SLC35E2B, PCNX4, AKAP9, SLTM, ARHGAP32, ZNF558, BOD1L1, ZKSCAN1, UBXN7, PACRGL, CHD7, ZNF514, SCRN3, PRPF38A, EID1, PHF20L1, BCLAF3, NR2C2,
IDS, ZNF638, YLPM1, SCAI, ZNF260, EPB41L4A, ARGLU1, CASC3, TARDBP, SREK1, UBN2, RBM33, CCDC14, ZFP30, NSD3, MTX3, CFAP44, CEP97, AGO3, CREBZF, THOC1, SS18L1, CCDC191, PTAR1, CAPRIN2,
DYNC2LI1, ZNF770, RPRD1A, NF1, ZNF623, MBTD1, RCOR3, ZNF148, TM2D1, NKTR, ZNF529, PPP2R5E, ZC3H13, HERC2P9, AHSA2P, PNN, BTF3L4, EIF4G3, CETN3, LRIG2, BRD10, TOP2B, TM9SF3, ASB1, DMTF1,
RBM26, MARCHF6, EPM2AIP1, NUDT3, SEC63, DISP2, XKR4, KMT2A, PCDHA4, ZNF512, STX1B, TBC1D24, SETD5, HP1BP3, PTBP2, NXPE3, YWHAZ, HDAC2, TNKS, HNRNPH1, USP47, RSBN1, UBE2V2, MARF1, SLC35E2A,
SPAST, IK, KDM3A, ZNF677, CCDC82, TSPAN6, APPBP2, ZBTB18, PHF21A, STXBP1, MPHOSPH8, SOCS7, TBL1XR1, KLF12, MSANTD4, CNTNAP4, ZC3H6, GPRASP3, ALG10B, SPICE1, FAM199X, ENC1, ZNF84, KMT5B, RBM6,
CFAP300, IFT81, FBXO3, HNRNPDL, HERC2P2, PHF14, MSI2, UBE3A, SRP9, WDR27, ZMAT1, LRRC37A3, TNRC6A, MPPED2, PPIG, UBE2K, SPIN1, MRFAP1L1, SCUBE2, ARHGEF9, TMEM106B, ABI2, CLASP1, PSIP1, CDK19,
FBXO45, ANKRD11, ZFP62, BRD3OS, NHLRC2, UBTF, FBXO11, ZNF74, FOXP2, CLPX, MORC2, GXYLT1, MORF4L1, PYGO1, ZNF678, FAM13C, FAM234B, RSF1, NCBP2, CLSTN2, SMARCC2, LUC7L2, NLGN3, ZNF606, SEPTIN2,
SEC61A2, NAP1L1, CASD1, SUN1, NCOA6, DDX6, BICD1, MED28, KLHDC2, FBXW2, ARID4A, ZNF644, ZNRF3, OGA, ADGRL3, RAD17, DHX40, RAB33B, CAPN7, FAM117B, NPEPPS, FER, LSM14A, TNRC6C, BTBD3,
TTC17, ATXN2, R3HDM2, RFX7, RANBP6, SMAD5, RFTN2, NPHP1, NKAPD1, ZNF354C, USP34, ZC3H11A, ATXN7L3B, MATR3, DOK6, ALKBH8, TERF2IP, PAAF1, NR2F2, BAZ2B, HAPSTR1, TSPYL4, HMGN1, DCAF17, PSME3IP1,
CDH8, EIF4A2, ARHGAP35, IFT38, MAGI2, CROCC, GPR137C, ZNF561, SEPTIN7, SLC12A2, VSNL1, RP11-382A20.3, GARNL3, NONO, PUM2, NUMBL, ZNF229, LRRN2, IPO9, SYT5, LRRC49, SLC30A9, KLHL27, TMEM67, TMTC2,
SACS, NSUN5P1, PRRC2B, AP3B2, ARK2C, CNTNAP3B, TTC3, LARGE1, TTBK2, RPAIN, ST8SIA1, PREPL, ARHGEF4, MSL1, SMARCA2, CEP290, FAM169A, NGRN, GSPT2, ANKRD13C, TAOK1, SCD5, TCERG1, WDR17, ATCAY
